Organism: Homo sapiens
Source: miEAA, NPInter mature

microRNAs (21):
hsa-miR-103a-2-5p hsa-miR-107 hsa-miR-1180-3p hsa-miR-1226-3p hsa-miR-1248 hsa-miR-1267 hsa-miR-194-3p hsa-miR-24-2-5p hsa-miR-3147 hsa-miR-3186-3p hsa-miR-326 hsa-miR-330-3p hsa-miR-4265 hsa-miR-4296 hsa-miR-4302 hsa-miR-4322 hsa-miR-526b-3p hsa-miR-574-3p hsa-miR-648 hsa-miR-661 hsa-miR-885-3p

microRNA set: CCDC130
